GO Molecular Function 2026
Organism: Homo sapiens
Source: Enrichr
Each entry lists genes annotated to a Gene Ontology molecular function.

Prenyltransferase Activity (GO:0004659): COQ2, COX10, DHDDS, FDFT1, NUS1, PDSS1, PDSS2, UBIAD1
U1 snRNA Binding (GO:0030619): COIL, GEMIN5, ISG20, SNRNP70, SNRPA, SNRPB2, SNRPC
Oxidoreductase Activity, Acting on a Sulfur Group of Donors, Oxygen as Acceptor (GO:0016670): ERO1A, ERO1B, P4HB, PCYOX1, PCYOX1L, SELENBP1, SUMF1, SUOX
Procollagen-proline Dioxygenase Activity (GO:0019798): P3H1, P3H2, P3H3, P4HA1, P4HA2, P4HA3, P4HB
Prostaglandin E Receptor Activity (GO:0004957): HPGD, PTGER1, PTGER2, PTGER3, PTGER4
Acrosin Binding (GO:0032190): SERPINA5, ZP1, ZP2, ZP3, ZP4
1-Phosphatidylinositol-4-Phosphate 5-Kinase Activity (GO:0016308): PIKFYVE, PIP4K2A, PIP4K2B, PIP4K2C, PIP5K1A, PIP5K1B, PIP5K1C, PIP5KL1
Protein Carboxyl O-methyltransferase Activity (GO:0051998): DCPH1, LCMT1, PCMT1, PCMTD1, PCMTD2
Protein Kinase B Binding (GO:0043422): ANKRD2, APPL1, BCL10, CCDC88A, PDE3B, PINK1, RARA, TRAF6
NAADP-sensitive Calcium-Release Channel Activity (GO:0072345): MCOLN1, MCOLN2, MCOLN3, TPCN1, TPCN2
LIM Domain Binding (GO:0030274): KAT14, LDB1, LDB2, RIPK2, TLN1
WD40-repeat Domain Binding (GO:0071987): CCT6A, CDC5L, DDB1, MAP1S, USP47
Proline:sodium Symporter Activity (GO:0005298): SLC38A1, SLC38A2, SLC6A15, SLC6A20, SLC6A7
Acetyl-CoA Binding (GO:1905502): NAA80, NME1, PANK1, PANK3, TAF1
Histone H4K16ac Reader Activity (GO:0140046): BAZ2A, BRD4, DPF2, MSL3, MSL3B, TAF1
Protein Tyrosine/Threonine Phosphatase Activity (GO:0008330): DUSP10, DUSP16, DUSP2, DUSP4, DUSP6, DUSP7, DUSP8, DUSP9
Monosaccharide Transmembrane Transporter Activity (GO:0015145): SLC23A1, SLC23A2, SLC2A2, SLC45A1, SLC5A1, SLC5A3
K48-linked Polyubiquitin Modification-Dependent Protein Binding (GO:0036435): IKBKE, MINDY1, MINDY2, RNF31, UBQLN4, UBXN1, VCP, ZFAND2B
Primary miRNA Binding (GO:0070878): DDX5, DGCR8, DROSHA, PUS10, SRF, SRSF3, STAT3
GPI-linked Ephrin Receptor Activity (GO:0005004): EPHA3, EPHA4, EPHA5, EPHA7, EPHA8
Purine Nucleotide Transmembrane Transporter Activity (GO:0015216): ABCC11, ABCC4, ABCC5, SLC17A9, SLC25A17, SLC25A23, SLC25A24, SLC25A5
Oligosaccharyl Transferase Activity (GO:0004576): OSTC, RPN1, RPN2, STT3A, STT3B
Pyrimidine Nucleobase Transmembrane Transporter Activity (GO:0005350): AQP9, SLC28A1, SLC28A2, SLC28A3, SLC29A1, SLC29A2, SLC29A3
Pyrimidine Nucleoside Transmembrane Transporter Activity (GO:0015214): SLC22A1, SLC22A2, SLC28A1, SLC28A2, SLC28A3, SLC29A1, SLC29A2, SLC29A3
Spermidine Transmembrane Transporter Activity (GO:0015606): SLC22A1, SLC22A16, SLC22A2, SLC22A3, SLC45A4
IgM Binding (GO:0001791): C1QA, C1QB, C1QC, CD22, FCMR, LILRA2
RDNA Binding (GO:0000182): ALKBH2, BEND3, BNC1, DHX33, MACROH2A1, TSPYL2
Hexokinase Activity (GO:0004396): GCK, HK1, HK2, HK3, HKDC1, POMK
Peptide YY Receptor Activity (GO:0001601): NPY1R, NPY2R, NPY4R, NPY4R2, NPY5R
Folic Acid Transmembrane Transporter Activity (GO:0008517): PDPN, SLC19A1, SLC19A2, SLC25A32, SLC46A1
RNA Polymerase III Cis-Regulatory Region Sequence-Specific DNA Binding (GO:0000992): BRF1, BRF2, GTF3C2, MAF1, MTOR, SNAPC3, SNAPC4
RNA Polymerase III Type 3 Promoter Sequence-Specific DNA Binding (GO:0001006): BRF1, BRF2, MAF1, MTOR, SNAPC3, SNAPC4
11-Cis Retinal Binding (GO:0005502): ABCA4, CYP27C1, OPN3, OPN4, OPN5, RHO
RNA Polymerase Inhibitor Activity (GO:0140870): DDX21, NELFA, NELFB, NELFCD, NELFE, SUPT4H1, SUPT5H, UVSSA
LncRNA Binding (GO:0106222): BRD3, CSDE1, DNMT3A, PCBP2, RBM33, STAT3
RRNA (Adenine) Methyltransferase Activity (GO:0016433): DIMT1, METTL5, RRP8, TFB1M, TFB2M, TRMT61B, ZCCHC4
Deubiquitinase Activator Activity (GO:0035800): DMWD, TANK, TIFAB, VCP, WDR20, WDR48
Armadillo Repeat Domain Binding (GO:0070016): AXIN1, CNOT1, CTNNBIP1, LEF1, STRN, STRN3, STRN4, TCF7L2
Retinol Binding (GO:0019841): ADH4, ADH7, CYP27C1, CYP2W1, RBP1, RBP2, RBP3, RBP4
Ribonuclease Inhibitor Activity (GO:0008428): ABCE1, BRAT1, RNH1, TMBIM6, UBE3D
